glucosephosphate dehydrogenase deficiency
Homo sapiens, Harmonizome dataset DISEASES Text-mining Gene-Disease Association Evidence Scores

A carbohydrate metabolic disorder that is characterised by abnormally low levels of glucose-6-phosphate dehydrogenase (abbreviated G6PD or G6PDH). (Human Disease Ontology, DOID_2862)

Set type: disease
Association: gene-disease associations from automated text-mining of biomedical literature
Measurement: association by text-mining

Genes (67):
- G6PD (glucose-6-phosphate dehydrogenase)
- DECR1 (2,4-dienoyl-CoA reductase 1)
- PKLR (pyruvate kinase L/R)
- HP (haptoglobin)
- HPR (haptoglobin-related protein)
- PKM (pyruvate kinase M1/2)
- GSR (glutathione-disulfide reductase)
- XG (Xg glycoprotein (Xg blood group))
- ACP1 (acid phosphatase 1)
- BLOC1S5 (biogenesis of lysosomal organelles complex 1 subunit 5)
- UGT1A1 (UDP glucuronosyltransferase family 1 member A1)
- HBD (hemoglobin subunit delta)
- HBB (hemoglobin subunit beta)
- PGM1 (phosphoglucomutase 1)
- GPX5 (glutathione peroxidase 5)
- GPX4 (glutathione peroxidase 4)
- GPX1 (glutathione peroxidase 1)
- CAT (catalase)
- HPX (hemopexin)
- GPI (glucose-6-phosphate isomerase)
- PNPO (pyridoxamine 5'-phosphate oxidase)
- PAK2 (p21 (RAC1) activated kinase 2)
- GSS (glutathione synthetase)
- HBA1 (hemoglobin subunit alpha 1)
- OR10A4 (olfactory receptor family 10 subfamily A member 4)
- HBA2 (hemoglobin subunit alpha 2)
- LCT (lactase)
- G6PC1 (glucose-6-phosphatase catalytic subunit 1)
- PLEKHN1 (pleckstrin homology domain containing N1)
- HBE1 (hemoglobin subunit epsilon 1)
- GALT (galactose-1-phosphate uridylyltransferase)
- KIF5B (kinesin family member 5B)
- HK1 (hexokinase 1)
- ABO (ABO, alpha 1-3-N-acetylgalactosaminyltransferase and alpha 1-3-galactosyltransferase)
- IMMT (inner membrane mitochondrial protein)
- UGT3A2 (UDP glycosyltransferase family 3 member A2)
- SCN2A (sodium voltage-gated channel alpha subunit 2)
- PGD (phosphogluconate dehydrogenase)
- PIGA (phosphatidylinositol glycan anchor biosynthesis class A)
- MPO (myeloperoxidase)
- UGT2A1 (UDP glucuronosyltransferase family 2 member A1 complex locus)
- UGT2A3 (UDP glucuronosyltransferase family 2 member A3)
- UGT3A1 (UDP glycosyltransferase family 3 member A1)
- SLC4A1 (solute carrier family 4 member 1 (Diego blood group))
- NT5E (5'-nucleotidase ecto)
- ACP3 (acid phosphatase 3)
- UGT1A6 (UDP glucuronosyltransferase family 1 member A6)
- SOD2 (superoxide dismutase 2)
- PGLS (6-phosphogluconolactonase)
- GOT1L1 (glutamic-oxaloacetic transaminase 1 like 1)
- IGHA2 (immunoglobulin heavy constant alpha 2 (A2m marker))
- IDH2 (isocitrate dehydrogenase (NADP(+)) 2)
- ARL6IP5 (ARF like GTPase 6 interacting protein 5)
- UGT2B28 (UDP glucuronosyltransferase family 2 member B28)
- PTGDR (prostaglandin D2 receptor)
- ALAD (aminolevulinate dehydratase)
- ANXA7 (annexin A7)
- ATP11A (ATPase phospholipid transporting 11A)
- GCLC (glutamate-cysteine ligase catalytic subunit)
- CYP2D7 (cytochrome P450 family 2 subfamily D member 7 (gene/pseudogene))
- ACKR1 (atypical chemokine receptor 1 (Duffy blood group))
- APEH (acylaminoacyl-peptide hydrolase)
- CYP2D6 (cytochrome P450 family 2 subfamily D member 6 (gene/pseudogene))
- EPB41 (erythrocyte membrane protein band 4.1)
- CRYZ (crystallin zeta)
- CYBA (cytochrome b-245 alpha chain)
- CD163 (CD163 molecule)
